Organism: Homo sapiens
Source: TFLink, small- and large-scale evidence

Targets (125):
ACKR2, ACVR1C, ADAP2, ADCY6, ADGRE1, ALDOA, ANKRD10, ANO8, ANXA11, AREG, ARID1A, BAD, C11orf68, C1orf159, CACNB2, CBFA2T2, CCDC107, CERCAM, CLEC2L, CPT1A, CRYBG1, CXXC4, CYP4F22, DAPK1, DLST,
DNAH10, DOK4, DRAP1, EDARADD, EDEM3, EIF2B4, EPHB1, ERGIC2, FADS2, FAR2, FBXL14, FBXO44, FGFR3, FKBP4, FOXN3, FRMD3, GALT, GBA1, GCHFR, GDPD5, GNAQ, GNB4, GPR137, GRHPR, GTPBP3,
HERC5, HERPUD1, HIGD1A, HINT1, HLA-DMA, IFI44L, IGSF23, KANK1, KANSL3, KMT2C, LIPT2, LITAF, LRP6, LRRC49, LRRC8D, MBNL3, MCRIP2, METTL26, MSI2, MT-CO1, MTFR1L, MUC1, MUC6, MYO1F, NEK7,
NKX3-1, PDE11A, PDE3A, PGK1, PITPNC1, PLEKHM1, PNRC1, POGK, POLD3, POU2F2, PRICKLE2, PTPN21, PXK, RBM17, RPS7, SAMD4A, SAT2, SEC14L6, SEZ6L, SF3B2, SGSM1, SHBG, SIGMAR1, SLC23A1, SMARCD2,
SNX17, ST8SIA4, TBC1D5, TEFM, THAP10, TMBIM4, TP53I11, TRIM8, TRMT9B, TUBB2A, USP2, UTRN, VDAC1, VPS26A, VWA7, WSCD2, ZBTB7B, ZFAND3, ZFP64, ZNF143, ZNF219, ZNF226, ZNF584, ZNF620, ZNF793

Transcription factor: ZNF37A (zinc finger protein 37A)
